# gonadal disease

Organism: Xenopus tropicalis
Source: Alliance of Genome Resources disease annotations
Further genes annotated only to more specific terms: 574
Evidence codes: IEA electronic annotation

An endocrine system disease that is located in the gonads.

Associated genes (2):
- lgr4 (leucine-rich repeat containing G protein-coupled receptor 4): implicated via orthology, IEA based on LGR4 (Hsa)
- lhcgr (luteinizing hormone/choriogonadotropin receptor): implicated via orthology, IEA based on LHCGR (Hsa)

Identifier: DOID:2277
Synonyms: gonadal disorder; gonadal disorders
Parent terms: is a endocrine system disease
Child terms with annotated genes: ovarian disease (413); disorder of sexual development (104); hypogonadism (99); testicular disease (98); Precocious Puberty (5)
